Organism: Homo sapiens
Source: ChIP-Atlas target genes
Method: ChIP-seq peaks within 1 kb of the transcription start site, averaged over public experiments; at most 1,000 genes are listed

Genes ranked by mean peak score (1000):
FKBP1A, DCDC2, FCGRT, EXOSC4, SCAMP4, ADAT3, DNAI3, TTC21B, NDUFS3, KBTBD4, P4HB, ARHGEF35, TMPRSS5, ARHGEF5, IGF1, STAT1, WDR35, BLOC1S5, STEAP1, MYL12B, TES, KCNE3, SCNM1, LYSMD1, ADA2,
TBPL1, RUBCNL, IPPK, CCDC9, TUT7, IL16, PIK3CG, MAP3K7CL, POMP, RFESD, MRPL3, CCDC77, KDM5A, RNF121, LOC100133315, TGIF2, PPIL3, NIF3L1, DUSP6, CYREN, DDX5, METTL18, FIRRM, SNRPB, CLTC,
AURKAIP1, ISY1-RAB43, ISY1, APPL2, SFSWAP, USP33, GABPB1, MDM4, TNPO3, CCAR2, SIRT6, ANKRD24, SLAMF1, SNAP47, JMJD4, SEC14L1, GRPEL2, THUMPD3, SKIC2, NELFE, FBXW2, CCT5, ATPSCKMT, H4C13, SLC1A4,
TRMT112, PRDX5, UBFD1, EARS2, PEX2, FLOT1, SNRPB2, UFD1, CDC45, MAGEF1, ARHGAP4, GTF2IRD2B, EXOC6, THOC5, SRA1, DDX39B, CAP1, ELF1, HAPSTR1, SDHAF2, CPSF7, TRAF3IP3, TSSC4, PRKAA1, ZNF384,
TSG101, NR1H2, BRIX1, B3GAT3, FEZF1, COQ3, INTS1, CYP4V2, AP4E1, KCNIP1, SENP7, WASL, TMBIM6, THAP1, PTPRG, NIP7, COG8, GTF2H2C_2, DYNLT2, ERMARD, GTF2H2C, EXD2, UBLCP1, GNAI3, COPS7A,
YARS1, S100PBP, ODAD1, SNU13, ASB1, SNRPE, XRCC5, HIGD2B, BBS4, LRRC47, METTL15, KIF18A, SCNN1G, GTF2H3, EIF2B1, FASTKD4, NHLRC2, DCLRE1A, EIF5A2, AP2B1, C12orf57, RASGRF1, STYXL1, ULK4, RGL2,
CEACAM21, GEMIN8, GTF2IRD2, NSA2, GFM2, CHCHD5, RPS27, TAF13, LDAH, ARPC2, U2SURP, CARS1, GTF2H2, CCNT1, PPP1R35, SGK1, OVCA2, ECHDC1, TMOD3, ENDOV, ZNF623, ZDHHC4, PSMD12, ING4, TEX10,
TFRC, HSPE1-MOB4, HSPE1, HSPD1, UNC50, COA5, XKR7, SCYL3, ZNF408, ARHGAP1, ZNF787, ITGB1, COXFA4, MAP3K7, SNRPD1, CHERP, ATF4, C11orf24, TMEM230, SH3BP5, SRCAP, LOC730183, MTMR9, DDX18, NCAPD2,
MAMLD1, BTRC, RBP1, AKIRIN1, ANKRD13D, ATXN2, MRPL51, PHB2, SURF6, GSN, MED6, CARD8, NDFIP2, SECISBP2, DBNL, POLI, TRAPPC12, VGLL3, LENG8, SNRPC, MYL12A, ARPC3, MPP4, PRKAG1, PER2,
CHAMP1, TOMM6, CFLAR, IDH3B, KDELR2, ANKRD12, NFE2L2, GPSM3, CCZ1, MAPK1IP1L, NUTM1, NOP10, ZNF7, ADPRS, ZNF335, TAF12, MRPL10, LRRC46, MLX, RLIM, ATIC, TACC1, PCM1, PUF60, UBL7,
SRD5A1, ANKRD17, SH3TC1, COPS9, EPC1, DSCC1, TPRKB, XPC, LSM3, HABP2, NCSTN, COPA, WHAMM, GGA1, USP39, SDE2, HIF1AN, ADD3, LUC7L2, DMTF1, AMBN, NUDCD3, ZNF143, GUCY2F, TCF12,
FGF1, VMA12, POLDIP2, C6orf89, C2orf68, DNTTIP2, MEF2A, PSMD4, STEAP1B, PDCD6, DR1, SPATA33, UTS2, ZNF251, HDHD2, FMC1-LUC7L2, RPF2, PLEKHG2, MRPS33, RHOH, UPF3A, DPF3, ARHGAP35, DENR, NUF2,
TMEM37, UBXN8, C18orf32, GLYCTK, ATG16L1, MAK16, PITPNB, MCM7, RTF2, RPS26, STK4, PPFIBP2, LRRC8A, KYAT1, PXMP2, POLE, DPY19L3, ERCC1, LSM5, AP4M1, TRMT6, MCM8, MFAP4, EPN1, FMC1,
MORC3, ZBTB45, EXOC2, CCZ1B, UBE4A, MTX2, UBOX5, FASTKD5, MCL1, BIRC2, DPP9, RBSN, ZNF558, ZNF121, LIMS2, ALG10B, SH2B1, RPL37, WDR24, TRMT44, ACOX3, SENP1, PFKM, KBTBD2, GOLGA3,
KMT5A, ABI2, TATDN1, NDUFB9, WDR37, NADK2, LAX1, BOD1L1, FERMT3, SNX3, RPL6, C14orf119, ACIN1, ROBO3, GABPA, ATP5PF, AP1S2, RPS19, PARG, CASP4, GGACT, CRTC2, MRPL12, PAFAH1B2, PDCD2,
TAF3, RAC1, SERP1, EIF2A, SYTL2, CDK17, SPOUT1, TTLL12, RSL24D1, SPTLC2, UQCC4, TSNAX, PRPF19, IPO4, GPATCH2L, ASNS, MRPL38, KLRD1, TAF1B, HES1, TSSK6, NDUFA13, PRRG2, NOSIP, INTS4,
RHOT2, PANX1, PURB, UQCC6, NUDT1, MRM2, TBL3, STMN3, PPIL4, YRDC, C1orf122, RIMBP3C, RIMBP3B, HIBCH, ZNF687, TMEM14B, RIC8B, SAXO1, RRAGA, MTRF1L, RPS7, SCTR, IBA57, ZNF696, NRAS,
SMIM8, KLHL32, CGGBP1, ARHGEF7, AGGF1, RIMBP3, HLCS, TMEM198, CHPF, CCDC149, NDUFAF4, RER1, MORN1, C2orf42, SLC67A1, RGP1, GBA2, STAU1, SNX1, SBNO2, TAF1C, KLHL18, KIF9, GPR137, FCHSD2,
SNAP29, PI4KA, SLC39A8, SMIM15, PIK3R2, NSUN6, SIGLEC15, ZNF410, ARIH1, YBEY, MCM3AP, NGRN, POLR2M, WDR27, C6orf120, POGZ, RMDN1, UBXN2B, BZW1, CDK11A, ALG10, MATN3, VPS37C, ANAPC11, ALYREF,
MUL1, SMG5, LONP1, CATSPERD, BCL2L13, SCAND1, PPAN, MTMR2, USP32, EXOSC3, INPP4B, EIF2S3, HTR3B, ZNF397, TMEM234, EIF3I, EVA1A, EP300, EVI2B, SRPRA, METTL21A, VMP1, PTRH2, SDHAF3, CD248,
ACCS, CSNK1A1, LMO7, SERPINB7, NFX1, BRWD1, LIMD2, PPAN-P2RY11, TPT1, MCAT, FAM76B, CEP57, TTC23, PSRC1, TM7SF3, ELOVL3, TRIM35, PTK2B, SOWAHC, SEPTIN10, KRR1, RRAS, CTTN, CYB561, C3orf38,
MINDY2, GSPT1, STXBP5, WDR45B, NUP155, SNUPN, NT5C, EXOC5, AP5M1, FAF2, CACNA1I, TMEM71, OTUD7B, PAK1IP1, C6orf52, PSMD2, RIPK1, EBNA1BP2, CFAP57, ZCWPW2, AZI2, PDAP1, BUD31, MINDY3, OARD1,
RNMT, MIMS1, CDK14, NBEAL2, SMARCD2, FAM120B, CPT2, LYSET, MOAP1, STK16, GLB1L, MYADM, FUBP3, ARSG, MYO1G, CRK, SCO1, ADPRM, PRADC1, CCT7, MRPL27, EME1, CYTH2, VIRMA, LOC114841035,
FKBP2, ZMAT3, CHMP3, TPM3, ACYP2, ACTR6, ZBTB37, CRADD, PRKCSH, ODAD3, PPIG, BLOC1S4, SLC35H1, PLEC, AAR2, ATG101, RPL24, MC1R, SMARCA2, FMN1, ZNF561, CYBC1, BRF2, PYM1, DNAAF2,
DDX46, UTP3, ALKBH2, PPID, TRA2B, METTL3, PRKACB, TMEM128, SLX9, PGS1, PALB2, DCTN5, ATR, RFC4, MRPS34, EME2, TTPAL, CUL4B, FAAP20, TSPAN31, TRIP12, MSANTD2, WDR55, DPY19L4, ACTB,
EIF3G, TMEM222, PRKAB1, MATCAP2, ANLN, BUD13, SMG7, NAA35, BROX, AIDA, MTMR4, RAPGEF6, CFAP251, RPL32, MAP2K3, UBE2L3, TLN1, CREB3, PIGM, DDOST, RPL12, LRSAM1, TIMM23, RBAK-RBAKDN, RBAK,
EXOC3, MTMR14, COG3, STAM2, ARIH2, SNAP23, RGS12, LAMTOR1, DHRS13, ZNF668, MRPL53, HMGB1, USPL1, ARHGDIB, SMIM14, DCAF15, PYROXD1, PEAK1, HMG20A, SLC39A13, CDK11B, PRKAR1B, PODNL1, ATAD1, TMEM223,
H4C16, VAV1, UBA52, LYPLA2, MVB12A, WDFY2, TCF4, MATR3, REXO5, ERI2, RPS16, STING1, LOC112694756, FABP6, ZNF655, FZR1, ITGB1BP1, CPSF3, RRS1, UBR4, CDK13, ERLIN2, INIP, GOSR2, FBXO36,
GOLGA1, BAG6, SNAPC5, LONP2, ABCC11, NOL10, CUL7, SH3BP2, SPTLC1, ZNF549, TIMP4, AP1M1, RUBCN, SLC52A2, FBXL6, SELENOH, ALDH9A1, VPS26C, MEF2C, ZSCAN25, POM121, GNAI2, ARF4, NMNAT1, LZIC,
GIT2, LTN1, UTP25, TMBIM4, TADA3, ARPC4-TTLL3, ARPC4, PNRC2, FAM50B, EIF2S1, ATP6V1D, ZMPSTE24, NCBP2AS2, NCBP2, SPRY2, COX7A2L, NSUN3, DHFR2, AMPD2, CORO1C, ZNF622, OPA1, PRMT3, PRMT6, DOCK10,
KLHL20, NME1-NME2, NME1, GPR108, ACTR3C, ALDOA, PRDM10, MAD2L1BP, SPRED2, PPP1R11, HHEX, RABGEF1, LLPH, CFAP298-TCP10L, CFAP298, NOC3L, XRN2, ARID4A, DAXX, LRRC61, ADAM17, RMND1, DCPH1, UBA6, RUVBL1,
ERCC5, FSIP1, ZNF799, TTC13, STK11IP, PDE4D, TOMM22, CCK, ARK2N, EIF1AD, BANF1, MED18, RPS12, MIER1, ERCC6L2, GATAD1, CCDC102B, ZNF24, EPB41L5, ITGB3BP, EFCAB7, MON1B, USE1, YWHAB, ZDHHC6,
VTI1A, CCNG2, ITPRIP, POLDIP3, UBE2F, MRPL24, FAM32A, HSPA9, CDC37L1, SLC35F5, MRPS23, ZNF865, ZNF721, PIGG, JOSD1, SLC23A2, ITGA4, FUNDC2, AHSG, ZNF12, ZNF333, RACGAP1, DYNLT4, BTBD19, LRWD1,
DHPS, ALKBH4, FNTA, MTRNR2L8, BCL2L1, SASS6, UBE3B, FBXW7, CREM, SLC60A2, NNT, MED14, RTEL1, GTF2A1, POLR2C, RBM48, PEX1, AGO3, CTR9, ROCK1, TMX2, MED19, MRPL20, CEP85L, ZNF160,
GCFC2, CIAO2B, CES2, MRPL34, PIGW, SPAAR, MYO19, SRSF5, DDX19A, CHMP5, BAG1, PISD, LOC645177, LINC02909, SUB1, PPME1, C2CD3, RBM45, DNAI4, MIB2, MRPL21, IGHMBP2, NFKB2, SLC35A4, APBB3,
AQR, RPS14, PTPN12, FIBP, C18orf21, IFT88, FLOT2, TFB1M, PPP3R1, KHDRBS1, SVIP, ZNF165, TOMM20, ZNF646, SP7, MSRA, SMUG1, MTRNR2L2, ODF2, ZNF184, ZNF26, VPS37B, UQCRH, LRRC41, COX7C,
NMRK1, CHPF2, MRTFA, NUP214, SNF8, C5orf34, TMEM258, FEN1, MAN2C1, OSTF1, LENG1, NDUFB3, HYCC2, AVL9, DHX8, ERVFRD-1, RBM3, SYVN1, ARAP1, TOR1A, PIKFYVE, CALR3, C19orf44, SLC35E2A, SH3TC2,
ANKRD54, VPS25, EPDR1, ETV6, KLHL6, PTK2, CDC42EP5, DDX27, MED10, POLG2, NIBAN3, ZKSCAN1, NPAT, ATM, TIMMDC1, MAP2K5, GPR107, TTC17, SYCE3, SLX1B, SLX1A, BOLA2B, BOLA2, IKZF4, PRPF38A,
ORC1, ZNF256, ELF2, MRPL52, CCNH, SLC30A6, TGM6, CLN5, INO80C, THAP12, GVQW3, MAPK7, B9D1, COMMD5, SHC1, C9orf40, SF3B2, HNRNPF, ZGRF1, LARP7, PEAK3, EMC8, COX4I1, TINF2, TIGD1,
EIF4E2, FDX1, CTSC, TOPBP1, TF, MMAA, TMEM123, EIF3L, LTO1, ARL5B, KLHDC2, JAGN1, TPK1, FEV, SMC6, LAS1L, GEN1, LEKR1, TIMM10, SF3A3, GABPB2, ARF3, HDDC2, CD164, CLASRP

Factor: FLI1 (Fli-1 proto-oncogene, ETS transcription factor)
